membraneless organelle assembly
Mus musculus, Gene Ontology annotations

The aggregation, arrangement and bonding together of a set of components to form a non-membrane-bounded organelle.

Identifier: GO:0140694
Synonyms: non-membrane-bounded organelle assembly; non-membrane-bounded organelle formation; non-membrane-enclosed organelle assembly; non-membrane-enclosed organelle formation
Parent terms: is a organelle assembly
Child terms with annotated genes: septin ring assembly (1); myofibril assembly (70); P-body assembly (15); cytoplasmic stress granule assembly (37); ribosome assembly (71); spindle assembly (113); kinetochore assembly (25); centriole assembly (35); lipid droplet formation (22); terminal web assembly (3)
Aspect: biological process
Further genes annotated only to more specific terms: 379
Evidence codes: IDA direct assay; IEA electronic annotation; IMP mutant phenotype; ISO sequence orthology; ISS sequence or structural similarity

Genes annotated directly (15):
- Fus (fused in sarcoma): involved in, IEA; ISO
- Jmjd6 (jumonji domain containing 6): involved in, IDA PMID:33443146
- Lsm14b (LSM family member 14B): involved in, IMP PMID:37578641; IMP PMID:37889087
- Liat1 (ligand of ATE1): involved in, IDA PMID:33443146
- Zar1 (zygote arrest 1): involved in, IDA PMID:36264786
- Syt1 (synaptotagmin I): involved in, ISO; IEA
- Ar (androgen receptor): involved in, IEA; ISO
- Wnk3 (WNK lysine deficient protein kinase 3): involved in, ISS; IEA; ISO
- Pspc1 (paraspeckle protein 1): acts upstream of or within, ISO | involved in, IEA; ISO
- Fmr1 (fragile X messenger ribonucleoprotein 1): acts upstream of or within, ISO | involved in, ISS; ISO
- Wnk1 (WNK lysine deficient protein kinase 1): involved in, ISS; IEA; ISO
- Alkbh5 (alkB homolog 5, RNA demethylase): involved in, ISS; IEA; ISO
- Fxr1 (FMR1 autosomal homolog 1): involved in, IDA PMID:35951695; IEA; ISO
- Caprin1 (cell cycle associated protein 1): acts upstream of or within, ISO | involved in, IEA; ISO
- Sqstm1 (sequestosome 1): involved in, IDA PMID:33397898; IEA; ISO

Genes annotated directly: acts upstream of or within, ISO (7):
- Kat8 (K(lysine) acetyltransferase 8)
- Hdac7 (histone deacetylase 7)
- Hdac6 (histone deacetylase 6)
- Epha4 (Eph receptor A4)
- Kat5 (K(lysine) acetyltransferase 5)
- Ogt (O-linked N-acetylglucosamine (GlcNAc) transferase (UDP-N-acetylglucosamine:polypeptide-N-acetylglucosaminyl transferase))
- Prmt1 (protein arginine N-methyltransferase 1)
